Set: ALK
Species: Homo sapiens
Database: Enrichr library KEA 2015
Set type: substrates of a kinase
Resource: http://amp.pharm.mssm.edu/Enrichr

Genes (11):
- ALK (ALK receptor tyrosine kinase)
- ATIC (5-aminoimidazole-4-carboxamide ribonucleotide formyltransferase/IMP cyclohydrolase)
- GRB2 (growth factor receptor bound protein 2)
- NPM1 (nucleophosmin 1)
- PTPN11 (protein tyrosine phosphatase non-receptor type 11)
- SFPQ (splicing factor proline and glutamine rich)
- SRCIN1 (SRC kinase signaling inhibitor 1)
- STAT3 (signal transducer and activator of transcription 3)
- SYP (synaptophysin)
- VASP (vasodilator stimulated phosphoprotein)
- ZC3HC1 (zinc finger C3HC-type containing 1)
